Gene list: amphid process
Species: Caenorhabditis elegans
Database: WormEnrichr library Anatomy AutoRIF Predicted zscore
Set type: genes predicted for the term from their co-expression with genes already linked to it

Genes (200):
W06H8.6, kin-29, prmn-1, Y54G2A.26, olrn-1, rgs-6, C02B10.3, gpa-7, max-1, vab-3, jac-1, fln-2, ZK265.7, H11E01.3, ptp-1, ccb-1, rbf-1, ncam-1, mapk-15, F43B10.1, ZK287.1, nhr-1, unc-70, bug-1, dyc-1,
unc-13, W03G11.4, plc-1, egl-44, egl-2, unc-80, unc-43, ptb-1, syg-1, gbb-1, madd-2, F26F12.3, egl-15, sem-4, unc-73, tmem-24, plx-2, F57A8.1, unc-49, K09F5.6, feh-1, cpna-5, che-12, hlh-30, F11D5.1,
clc-8, C35E7.2, kpc-1, lin-59, ddr-2, unc-115, unc-9, attf-4, dys-1, lgc-39, unc-1, T28D6.4, agr-1, mig-39, clip-1, ttx-1, inx-1, aex-3, tag-278, egl-30, rrc-1, rhgf-1, unc-36, Y97E10AR.1, Y73F8A.5,
pef-1, cutl-26, jph-1, pitp-1, hlb-1, F28E10.1, exc-5, apa-2, unc-44, snf-11, T13H5.1, unc-53, C14A11.2, unc-79, zfp-1, lin-17, C35E7.4, H10E21.5, deb-1, F07A5.4, lron-3, alg-1, lad-2, nlr-1, ldb-1,
sad-1, unc-7, gogo-1, ptl-1, ctbp-1, lrch-1, nlg-1, sipa-1, Y64G10A.7, apl-1, rig-3, gfrl-1, Y43F8C.3, ptp-3, hif-1, F47G4.4, soc-2, C29H12.6, inx-10, syd-9, gid-2, nhr-40, cdh-9, hda-4, spv-1,
ltd-1, unc-18, F10E7.9, nrx-1, bam-2, zfh-2, zoo-1, C11E4.6, dsh-1, sup-37, miz-1, unc-103, clc-6, K02A6.3, Y67D8C.9, zag-1, jnk-1, qui-1, jip-1, C26D10.6, F32B5.7, tpa-1, unc-41, F42C5.9, unc-14,
sma-9, nep-21, dmd-6, sol-1, unc-6, asd-2, egl-19, che-3, pqn-18, unc-83, inx-5, acy-1, unc-2, pac-1, slo-1, dlk-1, mpz-1, jmjd-3.1, Y9C2UA.1, unc-10, F54E4.3, syg-2, ptr-5, M02E1.1, K05F1.6,
shn-1, T14B1.1, abts-3, B0198.3, F10G8.8, gpb-1, acy-3, dep-1, uig-1, spc-1, klc-2, pde-4, atgp-1, tax-6, fmil-1, frm-3, F33G12.6, cfi-1, exc-7, daf-19, daf-5, nhr-3, F14B8.5, lin-14, syd-1
